Organism: Gallus gallus
Source: Gene Ontology annotations
Aspect: biological process
Evidence codes: IBA biological aspect of ancestor

Genes annotated directly (1):
- JMY (junction mediating and regulatory protein, p53 cofactor): involved in, IBA

GO term: 'de novo' actin filament nucleation
The actin nucleation process in which actin monomers combine in the absence of any existing actin filaments; elongation of the actin oligomer formed by nucleation leads to the formation of an unbranched filament.
Identifier: GO:0070060
Parent terms: is a actin nucleation
